microRNA set: gonad development (GO:0008406)
Species: Homo sapiens
Database: miEAA, GO Annotations indirect mature

microRNAs (196):
hsa-let-7e-5p, hsa-miR-103a-3p, hsa-miR-106a-3p, hsa-miR-107, hsa-miR-10b-3p, hsa-miR-1208, hsa-miR-122b-3p, hsa-miR-1236-3p, hsa-miR-1250-3p, hsa-miR-1255a, hsa-miR-1255b-5p, hsa-miR-1256, hsa-miR-1265, hsa-miR-1266-3p, hsa-miR-1285-3p, hsa-miR-1292-3p, hsa-miR-140-3p, hsa-miR-155-3p, hsa-miR-15a-5p, hsa-miR-15b-5p, hsa-miR-16-5p, hsa-miR-181a-2-3p, hsa-miR-1827, hsa-miR-185-5p, hsa-miR-191-5p,
hsa-miR-192-5p, hsa-miR-193a-5p, hsa-miR-193b-3p, hsa-miR-195-5p, hsa-miR-196a-3p, hsa-miR-204-5p, hsa-miR-21-3p, hsa-miR-21-5p, hsa-miR-211-5p, hsa-miR-212-3p, hsa-miR-212-5p, hsa-miR-215-5p, hsa-miR-218-5p, hsa-miR-221-3p, hsa-miR-222-3p, hsa-miR-224-3p, hsa-miR-2276-5p, hsa-miR-2392, hsa-miR-26b-5p, hsa-miR-302b-5p, hsa-miR-302d-5p, hsa-miR-3123, hsa-miR-3124-3p, hsa-miR-3150b-3p, hsa-miR-3156-3p,
hsa-miR-3187-5p, hsa-miR-3189-3p, hsa-miR-320a-3p, hsa-miR-335-3p, hsa-miR-335-5p, hsa-miR-338-3p, hsa-miR-33a-3p, hsa-miR-340-3p, hsa-miR-3611, hsa-miR-3613-3p, hsa-miR-3685, hsa-miR-3692-3p, hsa-miR-371a-5p, hsa-miR-371b-5p, hsa-miR-372-5p, hsa-miR-373-5p, hsa-miR-374b-3p, hsa-miR-374c-3p, hsa-miR-3929, hsa-miR-3976, hsa-miR-412-3p, hsa-miR-423-5p, hsa-miR-424-5p, hsa-miR-4252, hsa-miR-4287,
hsa-miR-4289, hsa-miR-4301, hsa-miR-4306, hsa-miR-4310, hsa-miR-4436b-5p, hsa-miR-4445-3p, hsa-miR-4445-5p, hsa-miR-4469, hsa-miR-4478, hsa-miR-4482-3p, hsa-miR-4497, hsa-miR-4524a-5p, hsa-miR-4524b-5p, hsa-miR-4530, hsa-miR-4637, hsa-miR-4639-3p, hsa-miR-4644, hsa-miR-4649-3p, hsa-miR-4659a-5p, hsa-miR-4659b-5p, hsa-miR-4685-3p, hsa-miR-4694-3p, hsa-miR-4711-5p, hsa-miR-4712-3p, hsa-miR-4722-5p,
hsa-miR-4742-3p, hsa-miR-4755-3p, hsa-miR-4764-3p, hsa-miR-4776-3p, hsa-miR-4778-3p, hsa-miR-4784, hsa-miR-4793-3p, hsa-miR-4793-5p, hsa-miR-483-3p, hsa-miR-485-5p, hsa-miR-486-5p, hsa-miR-494-3p, hsa-miR-497-5p, hsa-miR-498-5p, hsa-miR-499b-5p, hsa-miR-5003-5p, hsa-miR-5006-5p, hsa-miR-5007-3p, hsa-miR-500b-3p, hsa-miR-502-5p, hsa-miR-503-5p, hsa-miR-505-3p, hsa-miR-508-5p, hsa-miR-510-3p, hsa-miR-5186,
hsa-miR-5189-5p, hsa-miR-522-3p, hsa-miR-532-3p, hsa-miR-539-5p, hsa-miR-548aa, hsa-miR-548ac, hsa-miR-548al, hsa-miR-548ap-3p, hsa-miR-548b-3p, hsa-miR-548bb-3p, hsa-miR-548d-3p, hsa-miR-548h-3p, hsa-miR-548t-3p, hsa-miR-548z, hsa-miR-5590-5p, hsa-miR-561-3p, hsa-miR-562, hsa-miR-5696, hsa-miR-579-3p, hsa-miR-586, hsa-miR-607, hsa-miR-6079, hsa-miR-612, hsa-miR-6132, hsa-miR-616-5p,
hsa-miR-622, hsa-miR-635, hsa-miR-642a-5p, hsa-miR-646, hsa-miR-6509-3p, hsa-miR-6510-5p, hsa-miR-6512-3p, hsa-miR-661, hsa-miR-664b-3p, hsa-miR-665, hsa-miR-668-3p, hsa-miR-671-5p, hsa-miR-6720-5p, hsa-miR-6754-3p, hsa-miR-6758-5p, hsa-miR-6774-5p, hsa-miR-6777-3p, hsa-miR-6808-5p, hsa-miR-6827-3p, hsa-miR-6828-5p, hsa-miR-6836-5p, hsa-miR-6837-3p, hsa-miR-6838-5p, hsa-miR-6849-3p, hsa-miR-6856-5p,
hsa-miR-6860, hsa-miR-6867-3p, hsa-miR-6884-5p, hsa-miR-6888-5p, hsa-miR-6892-3p, hsa-miR-6893-5p, hsa-miR-7112-3p, hsa-miR-7113-3p, hsa-miR-7152-5p, hsa-miR-7157-5p, hsa-miR-7159-3p, hsa-miR-7160-5p, hsa-miR-744-5p, hsa-miR-766-3p, hsa-miR-7703, hsa-miR-8068, hsa-miR-8485, hsa-miR-877-3p, hsa-miR-891b, hsa-miR-939-3p, hsa-miR-940
